Set: Identification of the novel conserved transcription factors
Species: Homo sapiens
Database: Enrichr library Enrichr Users Contributed Lists 2020
Set type: gene lists contributed by users
Resource: https://maayanlab.cloud/Enrichr

Genes (1894):
COPG1, TANC2, LAMA1, CNPY4, TUBA4A, NCF2, ECE1, ADAM12, ATP13A2, ELMOD2, JAK1, TMEM87B, JMJD6, TUBA1A, TNFRSF25, MXRA7, CRIP2, IQGAP1, RRBP1, ITGA2, ACVR1, ANTXR2, SLC38A4, CAPRIN2, FLNB,
FGF1, NXPE3, CLEC18A, LEF1, TMOD2, TNS1, PLSCR3, ZNF281, FGF2, SOX4, S100A11, MYL2, CLEC16A, MFAP2, CUL7, ULBP2, CPEB4, LHFPL2, RGS18, RASGEF1B, OSTM1, RASA3, CORO2B, SLC33A1, ADD2,
ATP1B1, GOLT1B, LCE3D, MN1, NRSN2, AADAT, PLEC, AKAP12, SLC38A12, USP43, PHKA2, STXBP5, PTPRS, WDFY2, FKBP9, CCL20, COG3, LRRC75B, PTK2, CCDC80, GPAM, MTCH1, TOM1L2, ZSWIM4, TUBB6,
SMAD6, BASP1, TMEM127, LDHAL6A, PARP3, BAZ2B, PALLD, PDXDC1, PAK4, KLF6, ASL, LPIN2, ARFGAP3, COL8A1, HECW2, PDCD1LG2, ATP6V1D, EML1, PTHLH, HYI, ACBD3, GNAI2, DAAM1, PMEPA1, BPGM,
RARA, HCFC1R1, GJA5, MOB3B, SPTLC2, SYNRG, NECTIN4, NAV3, VASP, TRADD, SLC9A1, LIMA1, RFTN1, PPP1R15A, SYDE1, BAMBI, TP53INP1, KCNMB4, TMEM217B, ENKUR, GNPNAT1, FXYD5, HS1BP3, PITPNM3, SLC25A24,
CDK2AP2, FAM168A, IL13RA1, DUSP18, DNAJC22, SLC27A6, ALOXE3, CTSO, KANK2, TBC1D19, FAXDC2, RPGR, TAGLN, NCOR2, ABL1, DNASE1L1, MYD88, SGSM3, LIMK1, ZNF185, PHC1, SMURF1, COPE, EPHA2, PCBP4,
TNC, PBX3, ABHD2, GPHRB, GSDME, RIPOR1, CSMD3, ZBTB47, TMEM44, MATN3, MEX3B, PSG4, TOM1, PHF12, FHL2, CTSV, RALA, MYO1E, COL16A1, PWWP2A, TMEM92, TIMP2, SERPINH1, DNAJB4, TXNDC17,
PNPLA6, SMAD7, TBC1D10A, MFSD11, LBH, DENND2C, APPL2, PDGFC, GALNT2, GSDMA, EVI5, KIF3C, TSPAN9, HEMK1, LDHAL6B, HOXC6, STEAP1B, DSC2, NIT1, ITPR2, NOL3, CERK, SEC61B, SLC39A7, CTSC,
ADAM19, EXOC6B, ZSWIM7, DNAJC1, AGTRAP, DNAJB9, CALD1, NAV1, PXDC1, SOCS2, COL6A2, SMIM14, METRNL, GNG2, TVP23C, NIPAL2, BRPF3, PINK1, ZFYVE1, CHST15, GPR157, STX8, COG6, PARVA, CGB5,
SPEG, PHLDB1, UBL3, ST7, PICALM, MEIS3P2, GBP5, ODF2L, LHB, CENPI, LMCD1, BAIAP3, PGBD2, SUN2, PLXNA3, RAB31, WTIP, RAP2C, VMP1, LRP12, YIPF3, CCDC8, TMC7, PDIA4, MRGPRX3,
PRUNE2, MTSS1, CCPG1, STAT2, ATP9B, INPP4B, COL17A1, CMIP, SEC61G, POLM, WDR37, DKK3, TSHZ1, HOXC13, RRAS, ETV6, MSC, TTYH3, POLD4, P4HA3, GDI1, RTL8C, SLC26A6, APAF1, BMPR2,
TUBB2A, ERLEC1, AP1M1, RTN4R, ST3GAL3, OSTC, RTL8B, TBC1D7, SPSB1, LHX2, APBB1, CD151, KCNJ18, PSG6, YIF1A, AMTN, DLX1, YPEL2, GPX8, PSD4, CSRP1, TEKT1, CORO1A, DUSP3, WNT7A,
LRRC57, SUSD4, BMP1, LCE3A, NUAK2, GFPT1, PDZD8, GDPD5, VGLL3, UEVLD, SEMA4C, RALB, SUSD5, ZCCHC14, HSF2BP, ABAT, IGFBP3, RSU1, PSG8, CC2D1B, ABHD12B, UBA1, CAMTA2, SEMA6C, RCAN1,
ABL2, NOD1, EMP3, FBLIM1, EIF2AK3, CPPED1, EFNB3, PLCXD2, CENPT, GBP1, CAP1, FERMT1, ROBO4, XBP1, MICALL2, MYH15, TBKBP1, TBX3, ADTRP, SDCCAG8, HCN3, KLF10, COPA, FADS3, KLC3,
RUSC2, SYNE1, NFKBIZ, STK32A, SOWAHC, PLOD1, BRSK1, PLEK2, DGKI, TACC1, TMEM41B, B4GALT1, BCAP29, ITGB6, SH3KBP1, NR3C1, LMAN2L, TGFBI, NRGN, DUSP23, IFI44L, SH3RF1, IGFBP7, TCEAL8, TIPARP,
PCSK7, FLRT2, CFL2, ABLIM3, SLC8A1, TAX1BP3, MRAP2, LHFPL6, CFAP58, KCTD11, RECK, TMEM9, SELENOK, TMSB4X, MAMDC2, SLC12A4, GNB5, CYTH2, ADCY7, LPAR5, ISY1-RAB43, UVSSA, HTRA1, WNT3, TXNDC15,
PRSS53, SPRED3, ACTN1, MYO10, ANXA8, SELENOS, RANBP17, ATP8B3, MSANTD3-TMEFF1, CYP4F12, MAMLD1, ITGB4, LCP1, PGGHG, NAB2, LPXN, AFAP1L2, MYOT, GSN, TCEAL9, HS3ST3B1, CDK19, STARD10, FGFR1, CSRNP2,
SLC7A2, PDXK, CNEP1R1, DIXDC1, ZNF365, TSPAN31, MGLL, CHIC2, NUCB1, MICAL2, SYNPO, SPATA20, IGF2BP3, LAMP2, CD63, ACOX3, CTDSP2, CCDC74B, TFPT, CKAP4, SMIM29, SORBS3, DPY19L1, CEACAM5, NDST1,
ITGB3, PPP1R13L, TXNDC11, FOLR2, FUT4, TCIRG1, SGTB, CAMSAP1, APLP2, KLHL5, WDR25, ARID3A, PDZD11, LRP10, GORAB, MAFG, PPP1R18, KLF7, TMEM217, ACTB, SLC38A10, TNFAIP3, ZEB1, ORMDL3, IL6,
TRIM45, MMP13, EBP, IL6R, FHOD1, FAM227B, KRT6A, FOLR3, OPN1SW, AAK1, LPAR1, ACTBL2, MOSPD3, SHARPIN, GABARAPL1, CSRP2, CSF1R, SH3PXD2B, CCNG2, SMPD1, OLAH, FBXL12, CHSY1, MMD, CTNNB1,
PHTF1, IER5L, PLP2, IGF1R, SPOCD1, VEGFA, KLF4, GSTO1, LMBR1L, RIMBP3, LYPD3, SYT1, LIMD2, BEND7, ATP8A2, TDRD7, TGFA, CXCL2, DQX1, DHRS7, TVP23B, CALHM2, TJP1, TLL1, UGP2,
SLC35E1, PDIA6, RIMBP3C, LIPG, KLHL22, LRRC8E, UNC13D, RHOQ, SAP30BP, CDR2L, MAGED1, PSG3, TWF2, LRP5, SWT1, SERPINA1, CCDC92, LURAP1L, EML3, FAM167A, EXT2, GOLGA5, DOK4, IGSF9, MSMO1,
ATXN1, MDFI, ENC1, CA12, LAMC2, WIPF1, TGFB1I1, RHBDF1, YIPF5, ELL2, CSGALNACT1, HSPA5, COPB1, HSPA13, TP53I13, GABARAPL3, DNAJB6, CSGALNACT2, IL1R1, LSS, MAP4K4, CYTH1, CARHSP1, CHRNA9, IFFO2,
IRF2BPL, ERFE, SEC24A, FBXO32, RCAN3, P4HA2, CHPF, DOCK2, SEMA4F, HERPUD1, SKIL, KCTD10, PHF1, MAP3K9, MELTF, ENG, CLEC18B, EHBP1L1, TRIML2, TREH, IQGAP2, PLPP4, CASTOR2, HMGA2, SP110,
GPR153, YIF1B, ANKLE2, PPP2R3A, PTPRF, HABP4, IL11, SEC14L2, BMP6, RHOB, FAM228B, SPATS2, KIF13A, AKAP17BP, ZNF697, PTPRK, ANTXR1, ZNF532, CEP41, PDZK1P1, SHISA4, SEC22B, SH3PXD2A, RAPH1, ODAPH,
PRRC1, PDIA3, CHST11, SOS2, CEP170, DPP9, KREMEN1, CNTNAP1, SERPINB5, NEK1, CGB2, TRAM1, DNAJB2, WDR1, FAM171A2, FGF11, EVA1A, ZNF329, WASHC3, ARHGAP21, FGD4, SPHK1, VLDLR, TMED9, NTAN1,
TMEM39A, PORCN, OPTN, MLLT11, HES1, SLC35B3, BNC1, FAM193B, RTN2, MMP10, ADGRF4, MMP3, CDH3, SLC26A2, PANX2, TMEM51, MYO1C, CATSPER1, MOSPD1, COQ10A, CTSK, FAP, FAM43A, NDRG1, CALCOCO1,
COL7A1, KLHL25, NUTM2G, PEAR1, BIRC2, BNIP3L, DAW1, NCKAP5L, BSDC1, PYCR1, MAPK7, PLEKHO2, RTTN, MSANTD3, STBD1, SPARC, TLE3, RAB4B, CDH11, AP5B1, NTNG1, LUZP1, PRKACB, FBXL18, CCZ1B,
QSOX1, PIP4K2C, SNX19, DERL2, TNFAIP6, PLPPR2, FAM47E-STBD1, IL1A, RAB1A, TNNT1, ARL4C, MLXIP, ALOX5AP, RAI14, LTBP2, TTC7A, ATP8B2, PLIN3, DNER, PNMA8A, TMSB15A, LCA5, NRAS, NT5DC2, ZDHHC18,
ITGB5, TMEM98, GCNT1, LRCH4, ZYX, HSD11B1, COMMD7, TMEM132A, NUMBL, FCRLA, IQCJ-SCHIP1, IQGAP3, OS9, PLCD1, PIEZO1, CTTNBP2, PRKCA, SERTAD3, MRAS, ELK3, MFAP3L, SLC25A37, RAB22A, CDC42SE1, ADAMTS12,
TESK1, UBQLN2, VSTM2L, INPPL1, PMM1, SIPA1L3, EPG5, CORO6, TLR2, MXRA8, ZBTB4, PTPRJ, BICRA, SLC19A2, TNFRSF1A, BCOR, CHD2, ILK, HIP1, KDM5B, MED15, FLNA, KCNJ15, MARCKSL1, TBC1D17,
SCARA3, GLIS2, STN1, MID2, ISG15, PGBD5, VGLL4, TRPA1, NRBP2, HOXC11, VPS37B, GALNT15, SAR1A, TTLL3, TFEB, KIAA1755, PPP1R14C, RAG1, HDLBP, FOSB, PTGS2, CYB561D1, MYO9B, P4HB, PKD2,
HOMER3, MYL6, ATP6V0A4, MANF, FARP1, LPCAT2, CCDC181, EFNA1, NEBL, PKD1, PALM, RGS12, PI4K2A, EHD2, ZNF821, WDR13, TMEM200B, CDH13, RAET1G, SRPX, CEACAM7, IER2, HOMER2, B3GNT2, FAAP20,
VAMP4, MAP7D1, TIPE3, GLIPR2, TEAD3, TLN1, UNK, TTC7B, FOXD1, GLTP, ITGAV, LZTS3, MEIS3, ACP2, NDEL1, SCPEP1, IL17RA, EVI5L, TRAPPC10, GALNT3, PIP5K1C, IFI27L1, SSR3, GOSR2, GATA2,
RGS17, ID2, EFR3A, TSC22D2, GALNT4, SERTAD1, DMTF1, DLX2, PLEKHO1, GPRIN1, RAB11FIP5, MT2A, PIK3CD, SRRD, ANO6, PLEKHG2, PID1, BLOC1S2, ZFHX3, VIM, INPP5A, RAB11B, FAM161B, HIP1R, DCBLD2,
PDLIM7, KLC4, GTPBP2, VCL, NOTCH4, MRC2, OSBPL7, SHKBP1, FAM89B, SAMD11, KATNAL1, KLF12, TNFRSF12A, MAFF, AIDA, DCUN1D3, LTBP1, GRIK2, TFIP11, FKBP14, RAB5B, ULBP1, KRCC1, TGFBR1, FAM156B,
OVOL2, RNF217, PXDN, SLC22A15, FAT1, TNS4, CGB8, FBRS, PRDM2, TULP3, CERS5, PSG9, SRRM3, FAM177A1, S1PR1, TRNAU1AP, PJA2, TVP23C-CDRT4, TMEM154, SEC24D, AAMDC, SLC35G2, CREB3L2, TNFSF12, CCDC82,
AKAP17A, ENTPD4, FNDC3B, MPZL3, CREG2, PROSER2, PLEKHA1, P3H3, BMF, ANG, HELZ2, SNAI2, CHST7, DZIP1L, PRICKLE2, KIFC3, NET1, LOX, PRNP, APLP1, ITGA5, KDELR1, TPM1, BET1, RNF25,
N4BP3, BEND6, MAP3K2, TSPAN33, THBS1, NAGS, KDELR3, BBS9, ARHGAP32, DNAJB11, CYP26B1, SMTN, GMIP, TOR4A, HGSNAT, ADRA1B, MYO7B, RPS6KC1, P3H1, ARF4, PLOD2, MED8, OSCP1, PGM2L1, PRKACA,
LCE3E, MTMR3, SV2B, ENDOD1, KIF24, BMP2, FBXL2, MMP14, MAML2, ARID5A, C1QTNF2, CACNB3, PGBD1, SPACA9, B4GALNT1, MB21D2, TP53I11, SMIM3, MED12, SCG5, KIRREL1, NPC1, LCE3B, S100PBP, FSTL3,
BDKRB1, SAMD15, CSF3, ANKRD11, NRBP1, SUCO, SSPN, FRMD6, DTX3, GNG4, CXCL1, MAPK8IP3, SYNJ1, BCL2L11, HMOX1, GPHRA, UCN2, PFKP, UBASH3B, TUBB3, PFKFB3, SLC25A42, IVNS1ABP, GABARAP, PIK3IP1,
BTN2A2, LRRC8C, GPSM1, CREB3, KRT8, SLC45A3, DYNLT3, ITPKA, CDKN1A, TOLLIP, NSDHL, RAET1L, ADAMTS15, DAP, HCN2, NCK2, PPIC, PPP2R5B, ZFPL1, GNB4, HSPB1, RTL6, IGFL2, FBXO39, VAMP3,
PLXNB3, DCBLD1, MYORG, B3GLCT, SEC61A1, PITPNM1, LNPK, CCDC102A, ASCC2, GRAMD1B, ANO4, CYP4F2, TSPAN13, COL27A1, ROS1, ABHD8, ANXA5, UBE2Q2, CEBPB, NKX3-1, POPDC1, JAZF1, ARPC3, SMURF2, NUTM2E,
EHD1, VOPP1, CCDC74A, NEK11, C5AR2, CLIC3, CAVIN1, BOC, WHR1, FCHSD1, DYNC1I2, SIK1, NME7, NRIP3, SLC51A, THSD1, TMED7, PLCG1, SDCBP2, PIGQ, MSRB3, TMEM156, MTMR11, MAGI3, RGL2,
MYH9, ARHGAP30, ABCB9, FHL1, MAP4K2, PDXDC2P, PLAUR, HECTD2, HSD17B2, WNT9A, CDH4, SHANK2, PLXNA2, CLTB, IRS2, STAT5A, ENTPD7, PPP2R2B, VPS53, MAF, ADAMTSL5, ST3GAL1, FAM156A, CACFD1, PLPP1,
CTNNA1, MAPRE3, SEC31A, PERM1, AHNAK2, COL6A3, MISP, GRK5, ETS1, TPST1, SIX5, ARHGAP33, TRIOBP, CRELD1, FBN1, IFI27L2, HSP90B1, FURIN, RABAC1, PLA2G15, NOSTRIN, SLC29A1, IL23A, NLGN2, FBLN5,
SLC16A2, FGD6, PAPSS2, ABR, A1BG, SLFN5, SNPH, IL22RA1, FAM47E, OPN3, PTOV1, KRT7, HSP90B2P, CDK14, SLC35F3, GEM, KIF13B, ISY1, PRSS23, WSB2, CLDN14, DUSP11, TSPAN5, CHST3, RABGEF1,
EPHB2, MSN, HOXB6, DGKA, FBLN1, WDR91, PDLIM4, SLC30A4, MIMS2, CSNK1D, ALCAM, FZR1, DIP2B, GRB10, SERINC1, PDGFB, GNAS, TMEM100, ANO10, PSG1, PTPN21, IRAK2, ZXDA, CCDC136, STAM2,
SOCS3, SHOC2, MMP19, RELB, PPIB, ISG20, SPOCK1, PACS1, SEMA7A, RTN4, MLPH, PDPN, INSIG1, NCEH1, RUNX1, RNPEPL1, HDAC7, ANPEP, MMP2, STEAP2, TNK2, SPDL1, GBP2, LPAR4, RAPGEF2,
ASAP2, GFI1B, GFPT2, EPN2, GRAMD2B, EFNA4, LIMS1, CD59, CITED4, LGALS1, LDB2, CXCL3, GSE1, VEGFC, MICAL1, S100A2, YKT6, RIMS3, ATP7A, NECTIN2, STARD13, TAF13, CDC42BPB, TSPAN17, NT5E,
SLC46A3, HOXC9, PITPNM2, USP11, TMEM256, NUCB2, GBP3, INSIG2, ZNF319, HYOU1, NAP1L3, NEDD9, PJA1, CEACAM6, AP4M1, STK17B, ZDHHC1, DNMBP, MBOAT7, CD68, TP53INP2, SAMSN1, TEAD2, LPP, PEA15,
NLRP3, MICALL1, CGB7, CCDC93, JUNB, GNG11, ARID3B, HEY1, BTN2A3P, MPPE1, MYDGF, PLA2R1, NRBF2, R3HDM4, HACD1, LFNG, TTLL11, COPZ2, CAMK1G, CTSL, PRAF2, PTK2B, SLC9D1, PRR5L, MAN2B2,
CBLB, IFI44, GDPD3, CALU, ANKRD52, NUTM2A, GOLGA3, CDYL2, JARID2, CPEB2, ARSA, MARK4, ADAMTS7, GABBR1, HOOK3, GADD45A, SLA, GNA12, CUX1, CIC, PPDPF, P2RY2, SURF4, GADD45B, STON2,
CAP2, COLGALT1, MAGED2, TMEM164, MEIS3P1, STPG1, RAB5A, POFUT2, ID3, CTSZ, JUP, JUN, SLITRK6, SLC6A20, ARHGEF10L, TCP11L1, GPR143, ZNF274, KHNYN, SKI, RFFL, AMIGO2, ANGPTL4, CD99, PBXIP1,
ITM2C, YIPF2, HCFC2, SIDT2, FAM149B1, AQP9, PLEKHG5, HR, SPRY4, LMF2, APBB2, INAVA, HHAT, MBD5, CGB3, ACOT9, FAM50A, NUTM2D, UBTD1, MIB2, SFR1, GAB3, PCDH1, RHOF, SETBP1,
CEP162, PDLIM3, EDN2, ULBP3, SDC2, CHST14, VASH2, COL4A1, TK1, PRSS12, WNT5B, PSMD2, FN1, TGIF1, IGSF3, GNB1, RTN4RL1, CELSR1, PTK7, FOS, S100A10, HEG1, NUAK1, SNURF, DVL1,
PANX1, CHPF2, DDAH2, ENO3, MDFIC, MPRIP, EOGT, SGMS1, SNAI1, ORMDL2, CANT1, EPOR, E2F7, CLIC1, ROCK1, CBX1, SLC39A13, RIC8A, SH2D2A, IFFO1, TGM2, PSG7, RTL8A, TMUB1, C2CD4C,
CCDC71L, ANXA8L1, PPP1R37, PLS3, SIPA1L1, FGFRL1, MYOM3, CDR2, STK38L, TAGLN2, VAV2, PLK3, CTSB, GAB1, TSPAN2, TMF1, CCDC149, ARFGAP1, TUFT1, SH3BP5L, MVD, KCTD17, ESM1, CUL4B, HDGFL3,
RNF121, KANK4, NEXN, CBL, STYXL1, FADS1, PDGFA, BHLHE40, LARGE2, SCAMP4, PLTP, CAMK4, FNDC4, MYO5A, EFNB2, LTBP4, KDELR2, PARP12, EXTL2, ADGRG1, GBF1, MFSD8, KDM7A, VCAN, CYB5R3,
PIGBOS1, NECAP2, CTTNBP2NL, ACKR3, NREP, TRIM36, LPIN3, ITGB1, CSRNP1, ID1, AQP1, TNFAIP2, SEMA3C, NPHP3, GALNT6, PLEKHA8, FAABTP, PPARD, PTPRE, TMED7-TICAM2, POPDC3, FOXC2, ALPK2, SLC7A8, TPM4,
ADM, PDZK1, SGPL1, RNF182, CUX2, CDH2, TM9SF1, COL4A4, MCAM, GNB2, SPECC1, SH3BGRL3, BCAR3, CRYAB, SLC35A2, ANO1, PTGFRN, CYP4F11, SLFN12L, RUFY2, NUPR1, IRF9, SWI5, WIPI1, UAP1,
POMT2, RP2, SIRPA, TMEM45A, SEC13, AXL, KCNJ12, ARHGEF40, CD274, EVA1B, TYMP, TADA3, PLEKHN1, PLPP5, PPP1R3B, NAV2, DNAJB5, COPB2, ELF4, HOXB2, PIH1D2, RELA, CRLF1, MAP1LC3A, INHBA,
SLC1A4, KDM6B, PSMC3IP, MYL9, IL1B, GAS6, LARP6, RNASE4, FHOD3, CHFR, NMNAT2, IGFL3, CEACAM1, ZFP36L2, CMTM3, HIVEP2, SPINT1, FBXO2, LAMA3, NATD1, TEP1, NTRK1, SEC24C, FGF5, RGS10,
PLAU, PFN1, HRH1, FZD2, SMOX, SHROOM2, GPR68, BTRC, CD276, SPSB2, COL6A1, CAPN5, MCF2, CCDC186, VASN, SLC38A9, EGFL7, ARHGAP31, PNMA1, SLC2A6, TTPAL, POC1B-GALNT4, RNF152, MFAP5, RNF24,
IL15, SAT1, ENPP1, KPNA7, GPN1, CST6, REPS2, TMEM214, HAS2, CATSPER2, GPR161, NOL4L, B3GNT9, TSKU, PIK3C2G, SLIT3, NDOR1, PDE4DIP, IER3, NUTM2F, JPT2, ITPKC, PSENEN, DUSP10, MC1R,
NTF4, ZC2HC1A, ASPHD2, BLZF1, SAMD4A, PCDHGC5, ZFP36L1, YPEL5, TRPC1, MOXD1, PDIA5, SLC30A1, SNTA1, ITPRIP, ACTG1, GPR180, SYVN1, ANXA6, DBN1, COL1A1, TPP1, DNAJC3, UHRF2, IGFL4, GALNT10,
SFXN3, PIM1, ZSWIM6, DLC1, LCAT, PLCB4, ORAI2, SQLE, ARF5, MAP1B, RASSF8, MCRIP1, F2RL1, TMCC2, ALS2CL, ATOH8, CNN3, POSTN, FERMT2, RHOC, PKIA, MDK, SERPINE2, APC2, CPQ,
SLC4A3, DLGAP4, NUTM2B, TMEM234, SLFN12, S100A3, AGPAT2, ARHGEF18, SMARCA1, FAM114A1, KIAA1549L, KLC1, EDN1, MYADM, ELOVL4, TWSG1, ZNF275, PLD3, TMEM265, SELENOM, FAM219A, KRT33A, AMOTL2, RIT1, HERC3,
PLEKHG1, DHRS2, CIT, SPCS3, OSBPL3, PCDHGC3, RDH16, TM4SF19, RIMBP3B, MAPK8IP1, TECTB, UGDH, CDK6, FEZ2, SEC16A, CDKN2D, TENM4, IVL, GOLGA2, GCNT4, CALR, S1PR5, B4GALT7, CCZ1, FZD7,
CGB1, MBOAT2, LCE3C, ZDHHC17, UGGT2, EFR3B, CD24, MARK1, NKIRAS2, WNT5A, RER1, HMGA1, MSRB2, TTC3, OTX1, ARRDC2, TLCD2, RAB23, SPTBN1, SGCB, AP5Z1, SRC, DHDDS, PXN, GNG12,
LRRC8A, RGS11, NXPH4, ATG13, BAK1, S1PR2, USPL1, FBXO17, SLC38A7, CD2BP2, TMEM263, MAPKAPK2, OVOL1, EDEM1, CLSTN1, DAB2, NSUN7, VCP, LAMB3, SHOX2, USP54, MT1X, IL17RC, MXD1, SLC41A2,
SAMTOR, RAET1E, OASL, DVL1P1, SNRPN, MMP9, TRIO, CAVIN3, PGM3, MED10, PFN4, PCDHGB5, STX1A, PLCH2, ARSI, PRDM1, VAT1, KRT6B, AKT3, SLC4A8, ZCCHC24, SNX9, DYRK4, ADRA2C, XYLT2,
USB1, WBP1, FAM50B, BCL9L, SNX21, ATG101, SLC16A4, TMEM54, CNOT12, HMGB3, ANKRD44, SSR2, DAPK3, MRGPRX2, SAMD9L, RGS20, RHBDL2, IFNK, CLEC18C, TNFAIP1, NLRP1, COL4A2, INSC, JHY, AGPAT1,
HS3ST3A1, CTNNA3, CNN2, SOCS1, ZFAND2A, CERCAM, TMCC1, KLHL7, CASTOR3P, STX5, TNFSF12-TNFSF13, SNAP23, IFNLR1, IFI27, CNGA1, PLEKHA8P1, MCUB, GLIPR1, TMEFF1, UBE2A, SERPINE1, AP1S2, TRPM4, ZXDB, TEAD1,
SLC36A1, IKBIP, GGT7, ARCN1, SEC23A, CCBE1, KIFAP3, NEURL1B, JAG1, MAPK11, CCDC68, ADAMTS6, SGK1, TYRO3, BTN2A1, LOXL2, ZC3H12A, LYPD6, RAC2, TMEM35B, STEAP1, TM2D2, SACK1G, NAGK, RAB43,
ULK1, ZMYM6, SLC17A5, EXOC7, FMNL3, DBNL, OCIAD2, CLCF1, KCNG1, ST3GAL2, TMEM184B, SNX24, FSTL1, GMPPA, KRT6C, ACBD7, ZNF474, SLC39A14, TCEAL1
